# anal region

Organism: Caenorhabditis elegans
Source: Alliance of Genome Resources curated wild-type expression

body region surrounding the anus.

Genes expressed here (42):
- unc-120 (Serum response factor homolog): (embryo Ce, in situ reporter) PMID:22901814
- dpl-1 (Transcription factor dpl-1): (L2 larva Ce, in situ reporter) PMID:22901814; (L1 larva Ce, in situ reporter) PMID:22901814; 1 more
- C29A12.1 (uncharacterized protein): (L1 larva Ce, in situ reporter) PMID:22901814
- aly-2 (Chromatin target of PRMT1 protein C-terminal domain-containing protein): (L3 larva Ce, in situ reporter) PMID:22901814
- mml-1 (BHLH domain-containing protein;Protein WBSCR14 homolog): (L2 larva Ce, in situ reporter) PMID:22901814
- sma-9 (Transcription factor sma-9): (L2 larva Ce, in situ reporter) PMID:22901814
- ceh-14 (LIM/homeobox protein ceh-14): (L4 larva Ce, in situ reporter) PMID:22901814
- F16B12.6 (DUF7747 domain-containing protein): (L3 larva Ce, in situ reporter) PMID:22901814; (L1 larva Ce, in situ reporter) PMID:22901814; 1 more
- egl-27 (Egg-laying defective protein 27;GATA-type domain-containing protein): (L4 larva Ce, in situ reporter) PMID:22901814
- F37B4.10 (C2H2-type domain-containing protein): (adult hermaphrodite Ce, in situ reporter) PMID:22901814
- aha-1 (Aryl hydrocarbon receptor nuclear translocator homolog): (L4 larva Ce, in situ reporter) PMID:22901814
- pag-3 (Zinc finger protein GFI1 homolog pag-3): (larva Ce, in situ reporter) PMID:22901814
- tsct-1 (Protein tsct-1): (L2 larva Ce, in situ reporter) PMID:22901814
- mep-1 (MOG interacting and ectopic P-granules protein 1): (L2 larva Ce, in situ reporter) PMID:22901814
- alr-1 (Homeobox ARX homolog alr-1): (L3 larva Ce, in situ reporter) PMID:22901814
- sem-4 (Spalt-like protein sem-4): (L2 larva Ce, in situ reporter) PMID:22901814
- ham-1 (Stork-head box protein ham-1): (L1 larva Ce, in situ reporter) PMID:22901814; (L3 larva Ce, in situ reporter) PMID:22901814
- fax-1 (Nuclear hormone receptor family member fax-1): (L1 larva Ce, in situ reporter) PMID:22901814
- pha-4 (Defective pharyngeal development protein 4): (L3 larva Ce, in situ reporter) PMID:22901814; (L1 larva Ce, in situ reporter) PMID:22901814
- gmeb-1 (SAND domain-containing protein): (L2 larva Ce, in situ reporter) PMID:22901814
- elt-2 (Transcription factor elt-2): (L2 larva Ce, in situ reporter) PMID:22901814
- sea-2 (Signal element on autosome protein 2): (L2 larva Ce, in situ reporter) PMID:22901814
- ceh-82 (Homeobox domain-containing protein): (L1 larva Ce, in situ reporter) PMID:22901814
- let-418 (Protein let-418): (L2 larva Ce, in situ reporter) PMID:22901814
- W03F9.2 (C2H2-type domain-containing protein): (L1 larva Ce, in situ reporter) PMID:22901814
- lin-15B (Protein lin-15B): (L1 larva Ce, in situ reporter) PMID:22901814
- elt-1 (GATA-type domain-containing protein;Transcription factor elt-1): (L2 larva Ce, in situ reporter) PMID:22901814
- nhr-237 (NR LBD domain-containing protein): (L3 larva Ce, in situ reporter) PMID:22901814
- ceh-38 (Homeobox protein ceh-38;One cut domain family member): (L2 larva Ce, in situ reporter) PMID:22901814; (L3 larva Ce, in situ reporter) PMID:22901814
- mef-2 (MEF2 transcription factor homolog): (L2 larva Ce, in situ reporter) PMID:22901814; (L1 larva Ce, in situ reporter) PMID:22901814
- nhr-245 (Nuclear receptor domain-containing protein): (L2 larva Ce, in situ reporter) PMID:22901814
- tbx-2 (T-box protein 2): (L1 larva Ce, in situ reporter) PMID:22901814
- ztf-7 (Zinc finger protein ztf-7): (L4 larva Ce, in situ reporter) PMID:22901814
- mab-5 (Homeobox protein mab-5): (L3 larva Ce, in situ reporter) PMID:22901814
- cpn-3 (Calponin-homology (CH) domain-containing protein): (Nematoda Life Stage, in situ reporter) PMID:21611156
- flp-6 (QQDSEVEREMM): (Nematoda Life Stage, in situ reporter) PMID:33378642
- mig-14 (Protein wntless homolog): (Nematoda Life Stage, in situ reporter) PMID:18160347
- zmp-2 (Matrix metalloproteinase-B): (adult Ce, in situ reporter) PMID:20600277
- lsy-2 (Zinc finger protein lsy-2): (larva Ce, in situ reporter) PMID:22901814; (L3 larva Ce, in situ reporter) PMID:22901814
- tlp-1 (Zinc finger protein tlp-1): (L1 larva Ce, in situ reporter) PMID:22901814
- egl-5 (Homeobox protein egl-5): (L3 larva Ce, in situ reporter) PMID:22901814
- nhr-275 (Nuclear Hormone Receptor family): (adult hermaphrodite Ce, in situ reporter) PMID:22901814

Identifier: WBbt:0006919
Parent terms: is a body region
